# CG7099 (uncharacterized protein) (part 1 of 2)

Organism: Drosophila melanogaster
Source: GTRD 18.06
Method: at least one ChIP-seq meta-cluster of the factor in the promoter, -1000 to +100 bp from the transcription start site

Bound genes (4250):
Sans, Dyb, CG4968, Gpdh3, Mpc1, PTP-ER, lncRNA:CR45217, mats, uzip, CG6550, Septin1, CG15117, lncRNA:CR45400, robo1, tRNA:Lys-TTT-1-1, tRNA:Trp-CCA-2-3, CG13912, mago, snoRNA:hts-a, CG3107, snoRNA:Psi18S-996, pyr, alphaSnap, PGAP1, CG13605,
tRNA:Ala-AGC-2-6, stck, CG6230, eff, Fuca, CG8613, CG6983, Girdin, Gdh, snoRNA:Or-aca5, His4r, Flad1, mir-282, tRNA:Tyr-GTA-1-4, CG11279, snoRNA:Me28S-A774a, SNF4Agamma, aralar1, Eb1, CG13928, rempA, sina, ATPsynD, ctp, CG5815,
Atg13, jigr1, snoRNA:Psi28S-3342, Tbce, tRNA:Val-CAC-2-4, Tctp, Usp12-46, Prp38, CG12713, BckdhA, SoxN, CG42331, Ns1, oys, raw, CG13339, snoRNA:Me28S-A3407a, Jheh1, CG3505, CG42536, Hsp110, nudE, CG32264, IFT43, Rtnl1,
CG46309, lawc, ATPsynO, nudC, GstT4, tRNA:Lys-CTT-2-1Psi, unc, CG14339, cnn, WASp, CG43739, Syx13, Sras, CG31776, Nrt, spoon, CG6094, ex, CG9008, Cul4, Paip2, RpL28, upd2, FBgn0036999, Rab7,
dj-1beta, CG43293, TAF1B, raptor, Unc-76, NHP2, MEP-1, mir-3645, CG8611, scaRNA:PsiU6-40, Vsp37A, CG11983, tRNA:Asp-GTC-1-10, Pink1, BBS1, CG3594, Rpn2, ftz-f1, CG12744, Fas1, tRNA:Ser-CGA-1-4, lncRNA:CR45474, Rab3-GAP, snoRNA:185, Sfp26Ad,
Yod1, CG6845, snoRNA:Psi28S-2444, velo, CG10947, aPKC, pnut, Pop5, Pglym78, alpha-Man-IIb, gus, Rae1, Uch-L5, CG4949, Rassf, Vps33B, CR44383, tRNA:Ser-AGA-2-2, CG1116, mRpL22, lncRNA:CR44754, RpS9, FBgn0022772, Mfap1, CG46312,
Alg1, CG2924, CG1603, Lnk, Tig, CG8861, CG15930, Axn, CG17292, Fit1, ea, Tgi, lncRNA:CR45277, FBgn0267912, Cortactin, CG13004, SMSr, CG17721, tRNA:Ile-AAT-1-7, FBgn0285962, ZAP3, asRNA:CR44114, nopo, RpL7-like, CG4238,
CG9641, sncRNA:CR43701, CG7272, tRNA:Gly-GCC-1-12, Fem-1, CG31729, Glyp, promL, snoRNA:gcl-a, Aldh-III, lncRNA:CR44809, CG6428, tRNA:Val-AAC-1-1, sima, Vps13, Dbp80, tRNA:His-GTG-2-1Psi, RpS21, Hip1, Mpp6, cg, CG32982, His2Av, msl-1, RpS2,
Gbeta13F, dock, Wnk, Fkbp12, Atg5, Srp19, CG7156, Csk, Rab2, mrt, CG5390, lncRNA:CR44814, CG14135, Cpsf160, Hel89B, Dpy-30L1, CG1074, tRNA:Leu-CAG-1-1, CG3253, Moca-cyp, Set2, spdi, CG11454, bam, CG12986,
snoRNA:Psi28S-2648, l(2)dtl, Ptip, cact, CAHbeta, CG15362, CG32428, NK7.1, Ugt37D1, FBgn0039959, CG12290, DCTN3-p24, Fkbp39, Rho1, Psa, Ing3, gpp, CG14323, mir-982, tRNA:Pro-CGG-2-1, tna, CG13551, RpL8, Thor, bisc,
mys, Herp, RpL36, asRNA:CR46104, exd, Tpc1, CG3764, Pp2C1, tRNA:Gln-CTG-4-1, eag, CG6299, lncRNA:CR43765, tko, CG7872, Hml, Nep1, HisRS, CG3358, MED8, Dph4, CG17068, UQCR-Q, Nprl3, tRNA:Gly-TCC-1-3, CG9171,
Seipin, ATPsynbeta, LysB, Bsg, Buffy, Myc, CG42336, fs(1)Yb, dod, CG18343, Tbc1d22, CG14186, TfIIA-S, Trxr1, CG10344, snoRNA:U49:66Db, CG2003, Tsp42Ee, armi, Usp1, Rrp42, Uhg5, Sumo, Vps16A, CoRest,
RpS11, c12.2, shg, tRNA:Arg-CCT-1-2, Spt20, Lrrk, tRNA:Ile-AAT-1-9, CG14464, snoRNA:Me18S-C419, CG18659, Ttd14, Gapdh2, CG32809, ND-24, tRNA:Ile-AAT-2-1Psi, Epp, Nt5b, Rok, hebe, CG5068, TTLL12, CG3918, EloB, Fnta, CG33177,
bbc, Rack1, Idi, CG32756, CG15535, CG7457, CG14182, gny, mEFTs, g, Alp12, CG6785, CG3556, Cpr, Gug, Mi-2, pkaap, cuff, Nurf-38, snRNP-U1-C, ZIPIC, Rac2, cta, Gcna, Chrac-16,
pzg, mir-3641, lncRNA:CR45670, miple2, l(1)G0004, tRNA:Thr-AGT-1-7, CG10444, RpS15Aa, Spc25, Gint3, Drep2, ssp, Nt5a, atl, CG2887, MED19, CG3448, l(2)gd1, CG6565, fy, mbf1, Rpt1, Phae1, Pdk1, koi,
CG9436, Kif3C, CG12096, Tdg, mt:CoIII, Pits, CG6051, p47, CG1607, CG4294, CG33932, cv, lncRNA:CR44503, noi, mri, sesB, CG8001, lncRNA:CR44733, CG13326, d4, janB, unc-5, lncRNA:CR45475, Sil1, CG8079,
Xrp1, CG34033, Pdcd4, Rabex-5, LSm1, CR43727, Trl, Glg1, aos, GAA1, CG14968, Rab40, RASSF8, Nct, Adar, Cnot4, Nup58, Nup133, Sox102F, Naus, tRNA:Lys-CTT-1-5, CG13364, lncRNA:CR45165, Lint-1, Vps16B,
dgt1, snoRNA:Me28S-C3227b, Nup358, CG3618, mir-4968, Mcr, CG4975, Srrm1, tRNA:Gly-GCC-1-2, nonA-l, Spt-I, ND-19, CG3500, Tomosyn, Fit2, SmD3, asRNA:CR44850, Top3beta, msi, Dora, ref(2)P, CG2310, fal, Usp10, CkIIalpha-i1,
RpS25, CG13692, betaTub56D, Marf1, Hsc70-3, chinmo, CG11409, galla-1, EMC4, cyp33, stet, stmA, lncRNA:CR44068, mld, Pop1, CG31637, U2A, FBgn0025683, CG3149, Pitslre, Swt1, ct, Uhg4, mTTF, Dmtn,
Eaf6, CG30159, flw, MED6, snoRNA:U49:66Da, CG32369, CG5592, hyx, Dap160, Zwilch, mRpL12, sbb, asRNA:CR45481, Glyat, Krn, lncRNA:CR45820, CG15073, snRNA:U4:38AB, Cypl, CG9114, Set8, Usp39, CG8132, asRNA:CR45891, lace,
CG31800, Pi3K68D, KrT95D, CG15279, Rpt3, lncRNA:CR45404, CG11825, Nepl8, CG41128, IP3K2, CG9921, Su(z)2, Ank, dgrn, Agpat4, MP1, Txl, Rpt5, CG16717, lncRNA:CR44299, me31B, Prosbeta1, CG30440, TrpRS, PIG-B,
Acf, PGRP-LF, mgl, Chchd2, CG4860, sun, eIF3j, Ehbp1, mRF1, CG11035, EndoG, beg, CG43954, Polr2M, Alp1, PIG-K, Nop56, Rpn13, CG11398, CG11200, EMC5, CG8915, smid, FBgn0083984, fs(1)h,
FBgn0030170, FBgn0259705, tRNA:Leu-CAG-1-5, CG11367, CG43229, wda, CG8675, CG4554, vir-1, nito, CG7546, Hus1-like, Oatp74D, CG8468, CG15517, asRNA:CR46093, mir-4955, snoRNA:Psi28S-2626, CG12010, CG7881, Mitf, boi, RpL23, pst, Sqor,
lncRNA:CR44842, snoRNA:Me18S-C1366, scra, Hsp60A, lncRNA:CR43900, sea, Smg6, bdwf, awd, Ant2, CG4042, aux, Chmp1, Slbp, CG12730, egl, CG15916, Tes, asRNA:CR44169, PPP4R2r, tRNA:Thr-AGT-1-2, Pka-C1, CG5902, Mtr4, coro,
FBgn0263740, Calr, Pp1alpha-96A, ND-B18, Bcat, Ku80, Tpi, FoxK, blot, mRpL48, Fign, Rip11, ppk12, Arpc1, CG32195, ro, Rpn11, omd, Ak6, tRNA:Ala-AGC-2-5, CG5346, Rpp20, Fancd2, LeuRS-m, Dpm2,
CG42613, CG10809, Galphai, CG8010, pasi2, Rpn10, Agpat2, Sms, CheB42c, CG11076, CG13185, CG8036, CG30059, Zip48C, Np, CR30374, CG7966, tRNA:His-GTG-1-1, Dyrk3, CG33090, dve, lncRNA:CR46257, Tsp96F, AGBE, HIP,
eIF3k, UQCR-14, CG34164, IP3K1, a10, Meltrin, CG14450, by, indra, Cnx99A, levy, botv, lncRNA:CR44762, Jasper, Xe7, Prosap, CG30414, Slu7, CG1542, CG32533, Lac, snoRNA:Psi18S-1347a, Ube3a, lncRNA:CR43857, Mcm2,
CG8944, SpdS, Cmtr1, dap, Prosbeta5, CG5808, BubR1, Ephrin, CG13630, FBgn0037636, CG15715, Elp6, Spag1, l(2)k09022, mdy, UQCR-C2, CG10365, CG4338, CG3760, CG11679, tth, CG10347, mkg-p, CG10274, CG14621,
tRNA:Arg-CCT-1-3, Fib, CG2006, scramb1, bip1, LamC, CG12065, CG32365, clu, tRNA:iMet-CAT-1-5, rept, G9a, CG10602, IFT52, RhoGAP71E, fliI, asRNA:CR44030, Atg8a, PpV, mdu, rg, asRNA:CR44996, Cdep, Tpst, CG15083,
CG3226, esc, feo, Svil, CG10866, CG30096, Polr2A, CG10984, mod, snoRNA:Me28S-G2173, trus, CG15561, CenG1A, Nle, Atox1, mRpL30, mir-4981, CG42518, pdgy, LRR, CG5235, TfIIFalpha, CG9547, CG9515, IPIP,
Nup93-1, eIF4A, stc, pasi1, CG13609, mRpS30, heph, CG30496, mRpL47, Cdk2, Dh44, galla-2, FBgn0265191, Alh, CG6685, kay, chn, larp, Nipped-B, CG15445, Spn, bocks, Caf1-55, RpS18, NANS,
ps, LanB2, nkd, Map205, CG9967, RapGAP1, form3, ERp44, rtv, MAPk-Ak2, CG33228, eEF1gamma, CG5961, CG12081, ced-6, Chchd3, CG4455, lncRNA:CR44999, S, bcd, CG31510, CG11414, Alr, Rcc1, CG44774,
muskelin, wfs1, CG14324, ArfGAP3, Prat, CG10576, Ndf, Rgk1, smg, norpA, EndoGI, l(1)10Bb, tud, lncRNA:CR45212, CG31957, Xrcc2, CG17486, CG5674, CG30020, Atg3, Ptx1, lncRNA:CR44392, tRNA:Arg-TCT-1-1, MsrA, Larp4B,
CG3651, Gadd45, lncRNA:CR46094, Akt, CG17065, GAPcenA, tRNA:Asn-GTT-1-1, Sfmbt, CG1146, Vrp1, dmrt93B, tRNA:Lys-CTT-1-12, Idh3a, RpLP0, CG6443, Rpn9, CG6340, Dab, SCCRO3, nuf, lncRNA:CR44713, MFS16, eIF4G1, CG1951, tun,
CG5989, osa, Nemp, lncRNA:CR41257, CG7627, Apc, Wdr82, lds, Cpr60D, SERCA, CG11523, Clbn, tRNA:Phe-GAA-1-5, Hrb98DE, Lasp, bnl, asRNA:CR46263, Brca2, CG3735, flfl, Taf10b, vn, nrv2, sncRNA:CR43603, CG8026,
HLH4C, nero, RpL7, MED25, CG3808, Mapmodulin, Tspo, CG15443, CG8677, Ubc6, dpr18, Saysd1, Ppcdc, Ilp5, gudu, RpS19a, eIF4H1, CG15528, CG11362, CG45060, Sema1b, dnt, hay, mip120, asRNA:CR45008,
Cftr, tRNA:Pro-AGG-1-3, fabp, lncRNA:CR44056, Snoo, PhKgamma, MTA1-like, snoRNA:Me28S-U3344a, CG43342, CG16787, Snm1, CG1092, lncRNA:CR45201, Naa80, Sap30, Asator, CG7332, Graf, ida, CG16736, foi, CG34195, CG42327, Ubc2, Prp5,
mthl15, foxo, mir-318, tRNA:Pro-TGG-1-1, snoRNA:U3:9B, CG34308, mei-P26, Nedd4, tRNA:Trp-CCA-2-6, HmgD, CG7149, osi, shv, Rab32, Tis11, dpr14, IleRS, pyd, Flacc, CG11617, puf, Sting, CG1888, CG4049, Sf3b6,
mtgo, ova, CG14223, mud, CG11815, CG5196, Rcd-1, trr, GstO1, alphaTub84B, Adgf-A2, Alg3, VhaPPA1-1, Arf4, tRNA:Arg-ACG-1-3, snoRNA:Me18S-A469, RpL13A, Gclm, rdgB, a6, CG3777, PolrMT, Nup50, Ilk, grh,
tRNA:Gly-TCC-1-4, SmD1, Dus4, dpr2, CG5087, Mic26-27, lncRNA:Hsromega, lncRNA:CR44717, Coq9, Ndfip, CG13896, DCP2, CG11811, roh, CG18259, scu, Snx27, snoRNA:Me18S-G1620, CG6621, Dif, E5, Pgd, CG31141, CG7789, Vav,
Ran, FBgn0058178, tRNA:Thr-CGT-1-3, twit, dup, Stat92E, FBgn0284250, Slip1, pre-mod(mdg4)-AA, Kr-h1, CG10026, Raf, lncRNA:CR44209, tRNA:iMet-CAT-1-2, klu, CG4537, drk, pico, CG6695, alpha-Est1, tea, eEF2, Ppa, Acn, Dyrk2,
Nacalpha, CG7484, unc-119, CG8870, Bx, TP53INP, Nadk2, Cse1, CG6178, Syngr, PIG-Q, Mnn1, Fur2, MSBP, tRNA:Ile-AAT-1-5, CG2794, CG15456, kraken, CG30122, endos, lncRNA:CR44536, sky, tRNA:Ala-AGC-2-2, Tsp66E, Sbf,
kuk, CG1640, Best1, nmo, MED31, tRNA:Lys-CTT-1-6, CG7920, CR43361, Gapdh1, Aldh, asRNA:CR44367, Spt7, rux, FBgn0259704, CG15533, CG3548, Kdm5, Qsox1, temp, CG9932, twin, lncRNA:CR44904, CG4627, Tsp42Ed, CycD,
cav, rin, asRNA:CR43833, RpS3A, enc, ben, Mnt, Asciz, CycA, Ufl1, jb, CG7800, Pur-alpha, Serinc, Rnp4F, Idgf2, CG18809, Rrp47, FBgn0040237, ATPsynF, alpha-Catr, Flo2, Cep135, Hsp83, Gclc,
Irp-1B, tRNA:Ser-GCT-2-2, puml, JMJD7, CG4318, CG11342, lva, CG17127, CG6282, svr, lncRNA:CR45531, Sgs3, CG14104, cold, snoRNA:Or-CD8, p38b, snRNA:U6:96Aa, tRNA:Val-CAC-2-6, CG5608, CG8399, H15, Syn2, tRNA:Ser-TGA-2-1, ND-AGGG, Keap1,
CG6465, tRNA:Ala-CGC-1-3, Spn27A, lncRNA:CR43130, CG7275, JhI-21, CG9853, Cul5, Tsr1, tRNA:Pro-AGG-1-7, 14-3-3zeta, CG11737, tRNA:Val-AAC-2-3, CG14641, Idh, eas, tRNA:Ala-AGC-2-4, wapl, Dhps, Mul1, Nipsnap, CG6333, CG32409, CG14312, snoRNA:Me18S-C1968,
Mcad, CG6726, RpL29, RhoGAP18B, CG9302, lncRNA:Irar, Socs16D, dbr, pain, lncRNA:CR45181, pnr, NFAT, CtsL1, CG7692, Klp98A, vlc, tRNA:Val-AAC-2-2, CG32436, Dgat2, lncRNA:CR31840, CG3857, CG30065, Dp, Mnr, Sirt1,
slmb, CG31523, Pex19, yps, NUCB1, CG7115, mRpL53, tRNA:Leu-CAG-1-3, SkpA, wap, CG7707, dgo, tRNA:Gly-GCC-1-9, bdg, comm2, NetA, ScpX, asRNA:CR44962, lncRNA:CR45354, Socs36E, Vml, CG10512, p38a, hrg, asRNA:CR45142,
Rab18, pan, FBgn0265434, mfas, snoRNA:U3:54Aa, tRNA:Arg-TCG-2-2, wts, CG5382, Jarid2, asRNA:CR46262, RpS26, Sarm, ap, CG33969, H, Mvd, bug, dachs, Nup35, Polr3E, gek, S6kII, Rfx, RecQ5, EloC,
CG14194, CG2811, ctrip, snoRNA:Psi28S-1232, CG4927, Galk, RanBPM, snoRNA:Psi18S-1347b, CG2972, Mvb12, CG31021, CG3632, ASPP, CG8490, CG17625, Amph, CG31229, Efr, CG6106, Arl2, tRNA:Leu-CAG-1-6, Caf1-105, CG31751, Sema1a, HDAC1,
CG12253, dre4, CG13970, Scgbeta, mRpL49, Sam-S, RpL10, fln, Tdrd3, Cdk4, PNPase, oc, Echs1, CG42833, CDK2AP1, fz2, CG10581, Vps11, ck, CG2017, Haspin, Actn3, tRNA:Ser-AGA-2-3, CG12112, lncRNA:CR45364,
CG3165, Daxx, CG3732, Coa7, Scsalpha1, CG3071, CG10286, Rab39, MESR4, Dpit47, abs, CG33635, Prosbeta2R2, CG12016, ClC-c, lap, CG7139, HERC2, PolI, asRNA:CR43889, lig, CG9986, timeout, CG12773, CG8389,
spg, ec, VhaAC39-1, Fur1, Mtap, CG5004, CG9030, CG7741, CG11357, CG15717, tRNA:Pro-TGG-1-4, CG2116, CG7386, CG13086, CG31678, E(spl)m3-HLH, CG14414, CG14879, xit, Wnt5, D1, tRNA:Leu-TAG-1-2, CG11961, nod, CG10584,
SdhBL, CG17002, Asx, CG42542, CG34376, milt, CG32017, tRNA:Asp-GTC-1-6, lncRNA:CR44463, Ubr3, tRNA:Glu-TTC-1-6, P5CDh1, bif, CG17834, STUB1, CG7255, CG8939, CG7840, Smyd5, baz, SkpB, MED18, ND-20, JTBR, hyd,
lin, upd3, Pxt, Cht2, Treh, Pask, CG15432, CycG, Snx16, anox, CG11791, tRNA:Asp-GTC-1-4, CG7166, Rlb1, tHMG1, CG8635, CG14657, lncRNA:CR45650, CG32812, CG31717, thr, Vlet, 4E-T, CG12375, Prp39,
Sec24AB, lin-52, nesd, Roc2, prtp, CG8668, Hsdl2, CG10077, grp, CG34039, dnc, tRNA:His-GTG-1-3, Kr-h2, l(1)G0320, tRNA:Trp-CCA-2-4, Tlk, tRNA:Leu-CAG-1-4, pho, CG13177, rho-7, CG9784, Doa, lncRNA:CR45018, CG5013, lncRNA:CR44662,
Hacd2, wech, Chd64, Wee1, Ubc7, RanBP3, Lrpprc2, CG42806, CG34459, CG2519, Arl6IP1, Usp2, CkIalpha, spin, lncRNA:CR45973, Snp, Appl, CG31064, CG8312, Upf2, raskol, FBgn0264816, CG7322, Sf3a1, CG6592,
Dhc36C, bsk, CG9281, cn, Hipk, D19A, CG3919, CR33221, sta, CG17574, mahj, CG13560, mir-966, Roe1, rump, Myo31DF, sowah, CCT2, ham, tRNA:Pro-TGG-1-2, Mob4, Panx, galectin, Vha68-2, CG9154,
tRNA:Pro-AGG-1-4, Ufc1, cwo, lqf, CG3434, scrib, CG14646, CG42637, Nadk1a, CG2865, cic, Fer2LCH, CG8929, asRNA:CR45479, bchs, tRNA:Asp-GTC-2-1, Mocs2A, regucalcin, Nasp, CG8191, CG11413, CG9609, lncRNA:CR44885, Prx4, tok,
HDAC6, Fhos, tRNA:Asn-GTT-1-5, Klp67A, CG15814, mir-308, asRNA:CR45874, Gpat4, CHKov1, Hydr1, Sry-beta, Syx18, asRNA:CR43243, drongo, CG15435, CG11699, kn, Ntf-2, eRF3, Nxf3, CG18278, CG7737, snRNA:7SKa, BORCS6, tRNA:Ala-AGC-2-8,
CG2790, Rpp25, tRNA:Ser-GCT-2-5, Sur-8, Kpc1, CG8149, btn, mRpL52, asRNA:CR45895, CG34370, tRNA:Gly-TCC-1-1, Eip78C, Exn, HtrA2, Trc8, Ddrgk1, tRNA:Ser-AGA-2-4, Root, CG32486, Nop10, Desat1, CG32452, lt, Spf45, key,
ND-ACP, Zip99C, CG3163, Taf1, bab2, kek5, Sec15, alpha-Man-Ia, Capr, CG12818, Sas10, eEF5, fend, lncRNA:CR45564, tRNA:Leu-CAG-1-2, Zip102B, tRNA:Pro-CGG-2-3, CG18549, CG46310, CG3335, mRpL3, Sin3A, tRNA:Ala-AGC-2-11, CG8620, qm,
tRNA:Ser-AGA-3-1, CG9674, tex, Regnase-1, r, Aos1, CG44286, Sc2, AlkB, Nab2, ubl, Pex11c, CG8927, RpL3, ptc, chrb, NaCP60E, GstO2, swm, CG12643, srl, CG17249, CG8726, nxf4, egr,
jar, btd, lncRNA:CR45609, Alg13, NtR, FBgn0259700, mrj, caps, mir-305, Hsp23, for, MED7, wdn, Sec23, dome, ppk29, CG30105, GEFmeso, rtet, CG1575, Gp150, I-2, Cad87A, Cerk, Ptp99A,
CG15025, yuri, mRpS17, asRNA:CR43467, Tusp, CG31998, pod1, CG1636, Sbds, RNASEK, RAF2, tRNA:Val-AAC-1-2, Not3, CG6479, tRNA:Glu-CTC-2-3, CG15365, CG1316, bi, CG30022, CG11263, gw, CG10337, tRNA:Leu-CAA-2-2, Klp64D, EndoA,
Cisd2, tRNA:Leu-TAA-2-1, REG, CG34290, Taf4, MESK2, CG9406, CG9626, Diedel, l(3)L1231, sdt, CG17141, Reg-5, Mocs1, Abcd3, FBgn0010812, CR43158, salm, PheRS-m, chas, lncRNA:CR45183, Rbcn-3A, wit, CG2059, Su(var)2-HP2,
Asap, RPA1, Sulf1, Rbf2, CG4676, polybromo, brk, Orc4, CR43142, CG3223, CG11360, CG6424, l(2)k09848, MED28, CG11030, pira, CG4440, lncRNA:CR43144, Dolk, msn, Mrp4, MKP-4, CG42353, kkv, CG18528,
Aptx, CDase, CG14645, ome, CG11777, inc, Fs(2)Ket, CG12851, CG10731, CG11714, CG7044, CG15160, Cap-H2, Pldn, Usp16-45, Syx1A, CG6294, tRNA:Tyr-GTA-1-5, RpS15, PICK1, Dsp1, Pbp95, Spt6, CG8128, tRNA:Lys-CTT-1-11,
CycB, ana3, CG34396, lncRNA:CR44805, CaBP1, Pli, waw, IKKepsilon, Pgi, Smyd4-4, dhd, mars, CG11109, QIL1, CG6324, Rtel1, Mad1, snoRNA:Psi18S-1275, CG15211, GstD1, tRNA:Pro-AGG-1-2, HDAC3, snRNA:U4:39B, dikar, if,
Nadk1b, CG12768, CG2162, CG33298, CG16865, Pi3K92E, FBgn0266526, CG32856, CG9577, tRNA:Glu-CTC-2-2, Fkbp59, Ufd1, CG43736, ppan, CG2202, Pex12, Mdh2, tRNA:Asp-GTC-1-1, CG7985, tRNA:Thr-CGT-1-2, CG14971, CG9630, srw, e(r), tRNA:Gly-GCC-1-10,
nsl1, CG7376, Tret1-1, CG11790, Dgkepsilon, Naxe, cib, pbl, FBgn0021818, Ubc4, Unc-115a, ncm, S2P, dlp, Polr1E, unc-13, Tpt, spag, CG42663, her, mts, rumi, hfp, sxc, Stt3B,
MTF-1, Pgant9, slim, Grp170, CG30183, Gli, CG14408, CG3529, COX5B, Hmgs, CG7130, Hexo2, bbx, CG5823, Src64B, acs, asRNA:CR44019, Fpps, Rala, Ctu2, CG4970, tRNA:Val-CAC-2-2, Dd, tRNA:Thr-AGT-1-4, lncRNA:CR44103,
Arl4, Orai, dco, snoRNA:Or-aca2, cl, Kap3, PIG-Wb, CG10336, mRpL33, Rnf11, Nin, Uhg1, snRNA:U2:34ABb, Sec20, solo, Alms1a, CG34200, CG3663, eIF4E6, ash2, exu, tRNA:Asp-GTC-1-11, Atg14, Invadolysin, eEF1alpha1,
scyl, CG33494, Galphaq, goe, Mgat2, Mpcp2, CG1703, Tapdelta, AGO1, CG4553, Cyp6a2, Esyt2, jim, p23, Cip4, CG9344, c(3)G, CG3793, CSN6, CG1307, tRNA:Glu-CTC-2-1, tRNA:Phe-GAA-1-7, Sps1, AnxB11, woc,
Paf-AHalpha, eIF3c, CG6310, CG42238, CG12194, CG9948, slmo, CG7148, MED10, mino, RpL15, lncRNA:CR43686, COX6B, Top2, Ptp4E, Hira, CG6040, CG34348, CG14907, Abl, tRNA:Ser-AGA-2-1, tRNA:Leu-TAA-4-1, Pax, Sec24CD, eyg,
ND-15, CG32700, Hers, snf, nan, SLIRP2, rho, wdb, lncRNA:CR46075, CG12402, Rbfox1, PIG-T, Rca1, Elp1, kek4, RpL34b, Reps, tRNA:Ser-CGA-1-1, sog, stwl, Hsp70Ba, rdgBbeta, inaE, CG7488, Mical,
htk, Ir60b, Tbc1d8-9, Ziz, Myb, tsr, CG13484, CG9795, mir-8, Rab6, Lsd-2, CG33170, Tango5, lncRNA:CR44268, CG13005, Claspin, dor, lama, SamDC, Pfrx, Cp190, Pcyt1, CG2218, Tim17b1, asRNA:CR44375,
Slmap, CG13917, CG7600, Ulp1, CG31041, Ack, lncRNA:CR44589, mRpL21, Cdk7, CG17883, CG4293, bonsai, Hinfp, Pak3, Nufip, CG31522, CG30338, CR44003, S6KL, lectin-22C, Cirl, Pi3K21B, Spn28Db, CG1344, CG42568,
CG5800, lncRNA:CR45962, snRNA:LU, Gdi, mldr, CG6023, ens, Cdc14, Bub1, XRCC1, Ndc80, Wsck, Trf2, CG11686, CG13380, CG15390, tRNA:Gly-GCC-1-3, CG3065, dbo, RpL32, Fas2, trsn, Rrp5, CG3726, Sesn,
Tim17b, Ank2, tant, neb, CG6656, Sry-delta, CG9175, Magi, Pal1, Ugt50B3, CG4822, Pabp2, CG32301, BthD, dmt, CG1677, CG15098, Swip-1, CG46311, snRNP-U1-70K, Adat1, sfl, CG3788, CG42258, myo,
Cyp6v1, cno, Tbc1d15-17, tRNA:Ala-TGC-2-1, CG3420, lncRNA:CR43808, CG5510, Tango11, CG30161, CanB2, CG17681, Kdm3, AQP, CG4404, Teh1, dwg, asRNA:CR44429, Rpt4, tacc, ChLD3, caup, CG5885, Dcp-1, a, CG5913,
Sse, RpS17, CG17019, CG10353, Pif1, Pat1, CG32119, CG17544, Ptpmeg, Sry-alpha, Tb, Shmt, Evi5, lncRNA:CR45433, CG14502, CG16888, lncRNA:CR44440, zfh2, CG1440, CG32767, Adss, CG10962, POLDIP2, FBgn0082953, lncRNA:CR32027,
mim, eIF3f1, ppk5, CG33017, tRNA:Ser-GCT-1-1, CG12728, tRNA:Thr-TGT-2-1, Cdk9, Su(Tpl), CG5180, mthl1, Taf13, CG5455, Agpat1, asun, rut, Khc-73, CG32280, rudhira, CkIIbeta, pk, Alg11, tRNA:Cys-GCA-1-4, vimar, rgn,
HmgZ, yrt, wde, CG1103, Jon65Ai, croc, LTV1, Dim1, pcs, epsilonCOP, CYLD, dgt3, Fsn, CG4678, lncRNA:CR43651, Rlip, UbcE2H, LysRS, PolZ1, HUWE1, asRNA:CR45009, Rpn6, lncRNA:CR44545, FBgn0004364, Abca3,
Gtpx, Sos, cv-2, His3:CG31613, mt:tRNA:Gly-TCC, Afg3l2, CG15356, CG42497, NAT1, Oda, CG18213, CG3776, B52, Trissin, RpS27A, lncRNA:CR45472, CG4612, nanos, Debcl, CG6163, CG32313, DCTN6-p27, CG40472, FBgn0035707, UQCR-C1
